Transcription factor: ZBED1 (zinc finger BED-type containing 1) (part 2 of 2)
Species: Homo sapiens
Database: TFLink, small- and large-scale evidence

Targets, continued:
NDUFC2, APPL1, FAM20B, ING4, GRK4, TAF13, SFT2D1, ABCA2, IL16, POM121, AP4M1, EMC9, CPED1, CNPY3, TRIB3, SCAMP3, STKLD1, DTWD1, ATP9B, PIGZ, NUDT16, ZKSCAN4, MIER1, HAGH, LUC7L,
ACTR1B, ATCAY, RSRC1, USP54, TRIM27, PISD, ATF7IP2, ZC3H4, WBP1, FNDC8, RPS7, DNAJB2, RCOR2, ELMOD3, STK4, DEPDC1B, TYMS, UGP2, ZKSCAN2, INTS9, STAT3, RPL3L, NELFCD, FUBP1, HMGN1,
ALG3, CPS1, THBS3, ACVRL1, SLX4IP, RAD52, TRAJ61, PPIC, PPA2, SMAD6, PLCB3, NEDD9, APOO, ZNF543, CUL4A, NDUFS7, VMA12, DPH7, OTX1, C1orf232, DNPH1, RNF115, PDE4A, ANKRD39, EZH2,
CYREN, IVNS1ABP, GTF2H5, IL6ST, NDUFS3, FBXO30, CALU, TSPYL6, SLC25A32, MAPKAP1, PPP2R3C, SNRNP27, MLLT6, ZDHHC14, LRRC8B, BRD9, RWDD4, DOCK9, HDAC10, SDHD, CD46, AMDHD2, MAMDC4, CMC2, POLR2C,
SRGN, NEURL3, LLPH, RAG1, GTF3C2, CPOX, TIAL1, DDIT3, NUDT1, CLASP1, EXTL2, UVSSA, MYO18B, RAB40C, H2BC13, NAA80, SLC5A3, LRRC40, AGBL5, C8orf82, EPAS1, SS18L1, MFSD11, HMBS, GATA1,
SCO2, HELZ, SERINC3, CASC3, BZW1, APBB3, CCDC6, INTS4, SURF1, SKP2, SYNGR2, TSSC4, ATPAF2, ZNF852, ZBED8L, DNAAF6, CCNT1, SMARCD2, P2RY10, FOXO3, TBP, TIMM17A, CPSF4, POLR1G, MRPL48,
EFCAB13, C9, IGF2BP2, HIGD2B, RNASE6, RGS2, SLCO4A1, ZRANB2, RAD51C, COL6A5, RNF138, WDHD1, SSC4D, TXNRD1, ZIC2, CREB3, ZNF266, RBM8A, CAPN15, H1-2, INO80B-WBP1, UBE2F-SCLY, PQBP1, ZNF653, WRNIP1,
SUB1, EGLN2, MCEE, SLC3A2, CYTH1, OPA1, FASTK, ZEB2, IL5, RABL6, IRF2BP1, UBR4, GYPE, ARVCF, PTCH2, MRPL47, TXN2, E2F7, EIF1B, ATG14, ABCC5, MRPS34, BCOR, LRRC42, PCSK7,
DDX19A, CA8, ZSWIM8, FKBP9, PDXDC1, SNX1, FBXO31, ITPKC, GP6, JMJD1C, RAB11FIP1, CYBA, PSCA, C19orf25, SLC35F6, TRAJ30, FBXW5, GABPB2, NDUFAF3, SLC35B1, NIPBL, DHRS12, TNFRSF17, MOB1A, TRAPPC11,
ZBTB7B, RNPS1, TIFA, NBPF1, MMADHC, STX11, RUVBL2, GPR21, KIF1B, IKZF4, AFG1L, MPLKIP, ADNP, PNMT, ZC3H18, TPD52L2, C6orf62, POLR2D, MVB12A, RPL10, GATAD2A, WASL, FCER2, RPS10-NUDT3, RNF40,
SESN2, HNRNPA1, HOMEZ, UGGT1, TSSK6, CXXC4, ANKRD37, ITGA7, LCK, MSL1, MICOS10, RPL32, FCF1, RTL8A, PXT1, RWDD1, NPIPB2, USP22, POLR2K, DDX6, ERLIN2, ZNF623, PHF20, VDR, PPP1CC,
GADD45GIP1, HECW2, ZNF217, AKAP9, NEDD1, DAB1, TRMT1L, TM9SF1, MED15, ZNF219, GPS2, EFCAB11, ANKRD40, ATP5MC2, NBAS, FBXO21, RHOH, TUBA1B, PGRMC2, ANKRD23, ASMTL, PRICKLE4, CLASRP, RAB42, UBR7,
MRPL16, TAF5, PRKCE, DNMT3B, RUSC1, OLA1, IFIH1, ARIH1, KIF20B, ZNF79, DDX42, NIBAN1, NPAT, TMEM41A, DELE1, ASB6, GOSR2, USP15, PLSCR2, LYN, ZNF594, VAV2, ARPC1A, DNAJC4, KRT10,
ZNF398, SLC25A13, SPAG9, THAP12, ZNF143, TBC1D17, SRP9, OSMR, ILF2, ARPC3, CCDC88B, PEX39, TKFC, MBOAT7, PRADC1, UTP23, RUFY1, BTG1, ERVK3-1, RPL26L1, COQ6, MATCAP2, MORC3, PTDSS1, MAEA,
ANG, ZNF530, DIABLO, VARS2, SVBP, GPATCH3, ORMDL1, RBM4, HNRNPLL, ERCC1, CCR7, CCNA2, GCSAM, TMEM167B, PRPF31, ADAT3, PIAS4, UROS, LETM1, NUCLEOLIN, DST, MED18, CPNE1, TSPAN10, NLK,
UAP1L1, PSIP1, CLCN2, ADAM10, BLTP3B, CCDC71, ABT1, CDC20, HYI, TMEM63A, GPSM3, RTN4, GRM8, SCGB2B2, HCST, GNAZ, ARHGAP26, SUPT16H, C19orf53, PLAG1, KIAA1586, KCMF1, CYP2E1, RBP5, TRAJ50,
EIF3M, SCAF4, FAM131A, H2AC4, HTATSF1, MATCAP1, ZNF346, NDFIP1, CLCN6, LSM10, PPP4C, MEPCE, HOXB2, PTK2, ADARB2, BMP8B, UBALD1, PLK4, TSC22D2, RPL10A, AFG2B, ARHGEF16, TRIR, SETD5, ABCB8,
FLVCR1, AGFG1, CRPPA, DLG4, PCM1, S100PBP, MACO1, CD320, APRT, ACTR8, NCOA7, ERGIC2, VPS13B, CCND3, CNBD2, TLK1, ZNF335, BCL2A1, BICD2, MIMS1, NFKBIA, PRDM15, ZFYVE21, RPL29, MSH5,
MRM2, PANK2, FCMR, MRPS15, CCT2, ZNF561, SPHK1, PRDX5, BRPF3, ZYX, RPS13, PPP6R3, ZNF562, ERP44, PEX3, WDR77, USP42, H2AC21, RGL2, CACUL1, TMEM259, NSRP1, PPIB, SLC39A7, ENSA,
ELP2, PXK, STX5, ZC4H2, CPEB2, RPS12, ANKRD50, UBE2Q2, MAK, TMED9, POLH, PPOX, PMAIP1, ASF1A, FMC1, IRF1, TRIM22, POMP, PRPF3, CCDC87, ERCC6L, TNFRSF10A, DHRS2, HARS2, FBXO5,
ANKLE2, SCNN1G, SLC41A1, SURF4, OSBPL6, ISG15, TBC1D12, CLCN3, CAPN10, ESCO1, P2RY12, RNF113A, ACOX3, HPS6, PRORP, RNF166, CAVIN3, HMG20B, SYNJ2, LRPPRC, ST8SIA4, ZC3H3, PRELID2, CAMTA1, HELQ,
CAP1, PPHLN1, ATP2C1, SLAIN2, SP3, LTBP2, EPDR1, B3GAT3, COG2, PIGV, PLD3, SCN9A, GDF2, SLC35F5, SAE1, FAM174C, HSPA4, RPS20, RHCE, WRAP53, REPS1, LYL1, PALD1, YOD1, MAD2L1BP,
HUWE1, ABHD18, AKR7A2, C17orf75, USP12, MRPS10, NOCT, ACBD6, ICAM2, UBE2V2, IGHJ6, COQ10B, CACTIN, GP1BB, ARL8A, TEDC2, FTL, H2BC1, DENND5A, PLAU, FAM53C, MIB1, TMEM126A, PKMYT1, YRDC,
TRA2A, SLC26A11, GUK1, GAREM1, ACLY, SLC6A9, HPS5, MRFAP1L1, SPTBN4, MAGOH, NEIL3, AAGAB, LNX2, CIB2, CRIP2, NEDD8, CHEK1, ZNF48, HEXIM1, RNASE4, CCDC174, EPB41, RUNX1T1, POLR2G, FEM1B,
ZNF236, EBI3, EXOC2, ZC3H7B, MS4A1, CNPPD1, C19orf48P, CEP19, MOV10, LEMD3, POLR1D, ROCK1, EWSR1, PCBD2, TTC17, ZSCAN29, PIGM, HMOX2, APIP, MAP3K10, KLHL36, KIF21A, FAM162B, PC, CDCA5,
DENND4A, RAB21, APBB1, ZFC3H1, IDH1, CDC73, OGDH, MDN1, ASAP2, SMU1, MYO7A, TMEM223, CBFA2T3, KRCC1, NOC4L, JMJD7, TRIM67, STX18, TMEM14A, MASTL, RNF213, PDIA3, TET3, ATIC, FOXH1,
NDUFAF1, ATL2, PNMA1, ZNF707, SLC1A5, FAM133B, RNF32, C1orf50, KRR1, GSDMA, UBAP2, WASHC5, ACOT13, RPS4X, MACROD1, TIPE1, PPP3R1, BRD2, CENPA, ACOT7, MAP4K3, RRP1B, RAB4B, BTBD19, RYK,
CTU2, TRIM33, HSPE1-MOB4, TRAJ49, ALG5, ICAM1, TRAJ52, MDM2, TROAP, B3GALNT2, CR1L, NOL10, MICU2, COX17, WDR1, C15orf40, PHF7, MST1R, DNAJB4, CHMP2A, ARL5B, SNRPC, CD59, STAP1, LIPT1,
ZFAND5, FEM1A, F11R, VARS1, TMEM164, DMXL2, COLGALT2, MTERF4, POLR3D, ZSCAN12, SACM1L, ANXA7, GLG1, NOP14, ST3GAL4, MAF1, IDUA, MSGN1, MICAL2, LRRC71, INTS12, TECPR2, CWC25, HIGD1A, RGS10,
LIMA1, HSD17B8, RFX1, FLYWCH2, TTC23, EIF1AD, PFKP, NOD1, MTOR, TEAD1, NSD2, VPS13C, MAU2, STARD7, NAA25, RPL7A, ZNF316, ATAD3A, GET4, TRAPPC2B, ERBB2, CLK3, PRDX1, CYP4V2, PPFIA3,
FNDC3B, GTF3C3, KAT6B, SASS6, ATG9B, GLI1, COG3, VAMP4, CCT8, YIPF7, SLC7A7, NUDT6, LCORL, TMED5, CASP9, HINT3, CFAP20, TDRD7, LRRC63, DPY30, TAS1R1, LRRC14, NEMP1, PIGW, ESYT1,
IGFLR1, MLX, UBTF, PIM3, AK1, RESF1, TECPR1, PRMT7, MARCHF6, ELK4, IDH3A, TRIAP1, SEPHS1, SRA1, PTRHD1, TRAJ27, NUDT4, RPL7L1, NMT1, OBSL1, ZKSCAN1, PIEZO1, UQCC6, ZNF687, CITED4,
C2orf68, C22orf46P, IPO4, RPS27, TRAJ28, VILL, MED8, KDM8, GALNT4, CCDC85B, ZNF12, RHAG, CDC37L1, KCNJ4, RFXANK, MED21, TTC3, CPAP, SLC19A2, SNAP23, MTERF3, TMEM69, RBM25, MYCL, TUBGCP3,
NFE2L1, SRRM2, DUSP1, LZIC, DTWD2, IKBIP, N4BP3, TBC1D24, TPP2, B4GALT1, HAX1, RRP8, PTDSS2, H2BC4, CCDC8, UBA6, MAP2K3, CYB561D1, ZSWIM7, RPL36AL, LDAH, THAP7, MAP3K12, SYNCRIP, CCR5,
TEX14, CPNE7, PITRM1, PGM2, RPL37, DOCK7, G2E3, CLPTM1L, GSTP1, EIF2S2, UTP3, LRIG1, DHDDS, SEC14L4, FIP1L1, PDCD2, SSH2, SH3GLB1, MANBAL, RSRC2, ZNF823, DYRK1A, MRPL35, GABARAP, CELF1,
CCDC97, ARL2, BCAR3, USP6NL, TSACC, SSBP2, ADSS2, FDXR, TRIM66, H2BC5, CHURC1, TMEM265, MNAT1, SECISBP2, TMEM18, FAM204A, HSPE1, ARF5, PIK3AP1, ZNF276, FOXK1, MYL6B, DGKE, BLOC1S5, PTGFRN,
MEF2A, RPS28, SPRED1, TNFAIP2, TMEM68, PIGB, PCCB, EIF4H, ZNF846, SACK1E, MAP1LC3B2, GAPDH, MAPKAPK3, CYP20A1, LATS1, RAB7A, SNRK, TXNIP, MRPS16, TRPT1, ZMAT2, SRRM5, AMIGO3, FAM78A, SKP1,
STXBP5, SNX3, RPS18, PIM1, CBX8, HEATR5A, RTL8C, CLPX, ASXL1, FIBP, TIPRL, DCUN1D5, AP5B1, SURF6, ZNF784, PIK3R6, ENDOG, M6PR, SSNA1, BCL2L2, UQCRB, MARCHF7, RACK1, PANX2, SOS1,
CPT1C, TFAP4, AHI1, NUP205, MAP3K4, LMLN, PRRC2B, SGMS1, CWC15, CUL1, DCAF5, TNIK, PAGR1, JUND, ARL1, RFTN1, LDLRAP1, TM2D2, RFT1, ZFP36L1, ZNF319, RAB8B, RPP21, TIMM9, BCAS2,
TMEM14B, PRKAR2B, TWSG1, BMP1, HPN, METTL5, BRWD1, SOCS1, CALCOCO2, FAM171A2, MGAT2, NFYC, EFNA5, MAN1C1, DDI2, MRPS2, GINM1, AHCTF1, SDAD1, GALE, SAFB, TUBB2A, USP34, SYCE2, NSMCE3,
NSUN3, MYCBP2, HNRNPA2B1, SLC35B4, TUBA1C, KDM6A, CPNE2, WDR47, FAR1, WDR4, CALR, NAA60, LBX2, RPS6KC1, OSBPL8, COX15, NDST2, STXBP3, IGHA1, PNPLA6, RAB8A, GCHFR, ANKRD12, TFB2M, SEC22C,
SLC26A2, TMCO1, TRIM69, RSAD1, SEC14L1, IZUMO4, IFT81, INAFM1, SIL1, RNASEK-C17orf49, FAM185A, CHPF2, SMG5, DMWD, RAP1GAP, NDUFB7, B2M, C6orf47, CBX5, USF1, SELENOW, TAX1BP3, STAT5B, FAM131C, RUBCN,
CLTB, NEK1, BCL7B, ADAMTS3, POLR2J, TBXA2R, DOCK11, RPLP2, SOD1, LPXN, RRBP1, SLC1A4, RPS15, AURKAIP1, CCT6B, MORF4L1, PIM2, PAN2, ALG1, MKRN2OS, KRI1, KIAA0319L, SFT2D2, PSMA1, LEMD2,
TOMM6, EIF3D, ABTB1, PSMG1, BET1L, FES, USP25, REPIN1, MED29, SLC35B2, LRRC37A3, NEK2, SPATA32, PCBP1, UBA1, MCAM, NUDT19, TRAJ12, RHEX, CELSR3, HAGHL, CD58, HMGXB4, TRAPPC12, TAF2,
ZNF764, PIK3C2A, MAP3K5, EEF1AKMT4-ECE2, PPP4R2, ZNF8, CCDC57, DSTYK, SSU72, SCG5, PHF2, ADAM8, CHTF8, NAA40, PMEL, SEC24B, TNFAIP3, SLC30A1, YKT6, HBQ1, TMEM70, BLOC1S4, CD69, FBXO28, FOXRED1,
TIMCC, PGAM5, TM7SF3, XXYLT1, DYNC1LI1, TMEM238, PPID, YJU2, BTG2, NAPEPLD, DAGLA, USP33, TRAJ44, GNB1L, RO60, SLC25A46, DENND6B, MZT1, TERF2IP, AKAP7, ECE1, SYNRG, FOSB, RPS9, VPS52,
TAGLN2, SLC35E3, MTG2, AIFM1, GMPPB, MAN2A2, ARIH2, DLL1, SLC39A11, RPL41, KDM1B, CERT1, TRERF1, ERCC5, SBNO2, POLR3E, MSX1, PRRC2A, CA11, RTEL1-TNFRSF6B, RUFY2, ZNF551, IGFBP4, HES7, CTSC,
MRPL15, METTL26, TMCC1, FSCN1, DEPDC5, BRICD5, ZNF23, PFN4, AKAP1, SETD4, RNF24, ZNF501, CDC45, L3HYPDH, NOL7, RABGAP1, PRNP, CNST, TMEM134, GPCPD1, DNASE1L3, MINDY4, CACNA1G, PHIP, C11orf71,
KBTBD6, ZER1, TMEM127, DHX29, AP3M1, ZNF7, RFESD, TIGD2, PILRA, IL4R, COQ5, CEP128, KLHL12, PPM1F, TSN, ARRDC2, TMEM267, JOSD2, SPCS3, TTC9B, PAX5, RPL12, MSH6, CSTF2T, NRF1,
GTF2B, ZNF311, FRS3, UCP2, SREBF1, TRAJ9, ATP6V1B2, ZNF490, KRT8, MFN2, ZNF639, MMP11, NALF1, TMBIM6, CAPRIN1, PRPF18, ABHD14B, VPS29, CCDC15, TPRN, MXD1, PIGT, WDR24, PNPLA8, GNL1,
HERC1, EFHD2, SPIN4, GPR160, CREB3L4, MRPL22, SLC35E1, GSTM4, PCNX3, ULK1, PRPF40A, LZTFL1, FBXW9, ITFG1, ELP6, PUF60, KLHL6, LOC112694756, IQCC, HEXB, IL10RA, EIF2B3, RPLP1, PTGER3, PIDD1,
NUDT14, PPP1R15A, POLI, CHD1L, AUTS2, PUM3, SNAP29, TAF12, CARM1, ZNF830, HES4, CDKN2AIP, WARS2, YWHAG, CLN8, RPS11, GYPB, FNBP1, COX5A, PDSS1, MLEC, IDH3B, COPS7B, ZNF778, RAD54L,
GPR137, ISOC1, GTF2A1, RUNX1, NQO2, PRMT2IP, PRPF39, UTP15, ACSL6, DPY19L4, PKN2, FBXO6, DHX8, ZNF514, ETFBKMT, YWHAE, SH2B1, EPM2A, KDM7A, PURA, NELFA, ADAM17, C2CD3, PROSER2, ATP5IF1,
SNRPD1, MUC1, SMIM15, SLC25A37, UBOX5, CKB, AARS1, MAFK, DHX16, LARP1B, GINS4, UBAC2, FH, TASL, EPRS1, TMEM183A, VTI1B, STRBP, SCAF8, PPP1R15B, NAT10, LAMP1, DYNLT1, SMIM14, PSMB9,
NPHP4, RPLP0, UTP25, H2BC18, KLK2, TP53BP2, PUS1, CUTA, HIBADH, GIGYF1, MGME1, MCU, ZFP91, DYNLT2B, CAPRIN2, FKBP7, ZNF180, ARAP2, CILK1, ZDHHC7, FNIP1, API5, UBE3A, SERINC5, FAT1,
ZNF770, AMPD3, CDC42SE1, ZNF518B, KCTD3, PJVK, IQANK1, ZNF169, MOB3A, TRAJ43, TSLIG1, ISG20L2, PAFAH1B2, RAB27A, DAGLB, SERTAD2, AGBL2, KRT18, CLASP2, VPS37C, POFUT4, CZIB, HAPSTR1, CYSLTR1, ZNHIT1,
STAG1, MUS81, H2BC14, THRB, SLC17A5, EOGT, TMUB1, IMMT, TBX10, ESR2, RBM33, ZMYM2, GRPEL2, LDB1, H2BC9, PEX6, ZNF672, COG1, DBI, PNN, TPGS2, SNRPA1, BANF1, IFI30, AAR2,
MROH1, PAXX, CTDSP1, TLE3, SH3RF1, KLC1, TMEM79, IPO13, PNCK, SLC27A4, HOOK3, AFF1, ZNF700, GRHL1, MTRFR, HOXB6, ZMIZ1, SUPT7L, ERI2, RPS2, COMMD1, H2AC20, DBF4B, DUS2, NUCB2,
LYRM4, CCL3, TSLIG3C, SLC30A5, RRP15, TRABD2A, SASH3, UBL3, PPP2R5A, EHD1, ZNF629, NPC2, PARPBP, RPS24, RWDD2A, CD28, SEMA3E, MAML1, UFM1, YJEFN3, DNAJC5, NEURL2, POLB, RPL38, SRRT,
SSRP1, TLCD1, NME2, CSTPP1, GVQW3, CD83, RBMX, STK38L, ACBD5, SRSF10, HSPA5, SLC10A7, TCTN1, RPL13, CAPNS1, PORCN, ELL, YME1L1, MTMR9, ENTPD6, TMEM14C, SPRR2A, ZNF621, DENR, GEMIN8,
RPL22, BSDC1, TIGD1, WNT2B, TRIM58, PMVK, KLRG1, ATXN2L, FBXL22, SEC61A2, LSM14A, LPCAT1, RNF38, VANGL2, CD37, EIF2B4, PGP, EIF2S3, PPP1R14A, ARF6, EPHB4, SAXO2, NFKBIL1, C4orf46, TRMT112,
SRSF7, BAX, ATXN2, KMT2E, NAA16, PROCA1, GAPVD1, ITPRIP, STIL, CPSF1, FASTKD5, RAF1, EDEM1, RXYLT1, RNF149, ACTR3, KIDINS220, GNPAT, TADA3, MYBPC2, MCM7, CEMP1, GLT8D1, CCSER2, RABGEF1,
WNK4, HLCS, RHOF, ZNF280C, RABEP2, DNAJC2, SPATA33, KEAP1, SUGP1, TMSB4X, TUBGCP5, STK36, NUP54, CMC1, H2AC12, H2BC12, SETMAR, CHRAC1, FZD9, SLC9D1, SLC39A13, BRCC3, CHERP, SIAH2, CLEC2D,
RBM45, MARCHF8, EXOSC9, WASF2, CKAP5, WDR53, KANTR, TSPOAP1, RICTOR, HMX3, CISD2, NFATC3, GLRX3, ZNF449, CCR1, MIOS, ATG10, GPR141, FXYD5, SPATA1, EXOC3L1, NOL12, NOL9, NUP188, HMGB2,
GRWD1, ZNRF3, DNAJC16, BICRAL, MOCS3, KIF2C, KDM5A, SNRPD3, CBX2, ZNF512B, LRRC8D, RGS16, C11orf68, MKNK2, KHK, FERMT2, RMC1, NRSN2, FOSL1, PHTF2, MARK4, HSPBAP1, LEF1, GNAS, ANKRD13D,
NDUFS6, TRAF7, LY86, C21orf58, RMND5B, DDX19B, IFT140, GLS, SF3A2, CD164, ARID4A, IBA57, DVL1, SGK1, AK7, KPTN, NDUFA12, FANCC, ZBTB17, HEATR1, H1-3, TRIM46, ZNF184, EEF1A2, TRIM37,
DRAP1, PEAK3, GALNT11, SAMSN1, DEGS1, GOLGA2, C6orf52, NFAT5, CHFR, PEAR1, MRPS18C, ANAPC5, HNRNPK, PYM1, SLC6A8, LRIG2, PTGES3, ETFB, NOXO1, KRT19, TMEM222, LRRC32, HSP90B1, ZNF586, ASB2,
RAB9A, GID4, ANXA2R, MCOLN1, LSP1, EHBP1L1, LTN1, INPP5K, HOOK2, MAP2K2, STYK1, ZNFX1, POLD3, HPS3, ATP13A1, PRIM1, DEF6, AJM1, TTC9C, TAL1, RBM48, ABCB6, ODAD4, CLCC1, SLC26A6,
NEK8, GSR, MCM3AP, ZCCHC9, CEBPE, PSTK, CAPZA1, EVI2B, MUL1, LRSAM1, CENPP, PHKB, RIDA, AAAS, HTD2, JMY, MED28, DNAJB11, PABPC4, HNRNPF, CXCL2, WDR76, NENF, EIF4A1, CIB1,
STUB1, CTCF, FCHSD2, ACTL6B, POMT2, CDCA4, WDSUB1, CCDC88A, HOXB3, PTAR1, CUX1, DERL2, RECQL5, ALYREF, UBE2D3, ENOPH1, CENPQ, ACP5, LRCH4, WDR37, PPDPF, MAP3K11, GTF3C5, OGFOD3, CEP192,
TACC3, RPUSD1, BCAT1, TNFRSF13C, CATSPERD, EMD, DLD, CEP131, ARHGAP18, SYDE2, TATDN3, HILPDA, ICAM4, UBB, KCTD20, CSNK2B, ZNF766, DYNC2I1, NCAPD2, SDHAF3, ZNF384, NTRK1, ODAD1, HASPIN, RHOT1,
USP14, CUL3, KLHL20, PTPN18, DNHD1, LMNB1, LY9, HERPUD1, RPS10, ENTREP3, MEGF8, CCDC80, SLC35A2, GATB, RBM14, BRI3, EME1, H2AC25, EIF2D, BAG6, FAM114A2, CTDP1, ATP2B1, TRPM7, HEYL,
STOX1, GATM, PTRH2, DENND4B, FTH1, SEC23IP, IER3, ZBTB42, TRIM28, EBAG9, SNX25, CD68, RNF19B, CD48, DUS3L, ST8SIA6, HDAC6, ZNF440, STRAP, EXOG, PRAM1, GGA2, JAG2, RERE, CLEC7A,
RPL27, PNISR, NMT2, RNF151, R3HCC1, AHNAK, TMEM250, DGKD, SDCCAG8, ZNF821, PFDN2, DCAF11, SLC22A4, DRAM1, CEP57L1, SMCHD1, HNRNPL, OTUD7B, MBD6, ARFGAP1, ADSL, TMEM217, EEIG1, ACOX1, ADAMTSL4,
SERPINI1, MEF2D, PCF11, EMG1, TMEM41B, PDE6D, ADAT1, PPFIBP2, CLIC4, NR2C1, PTRH1, SEC31A, AP3D1, ALDH1A2, LSS, STX16-NPEPL1, POLR2B, RBM4B, DTL, SERTAD1, MYL3, SFI1, UBE2T, DCLRE1B, XPA,
KLF13, ACACA, TARS1, ZMYND12, DONSON, DGCR8, HECW1, VMAC, GADD45A, IKZF2, KIF11, ERP29, VWDE, H6PD, DDX51, ARHGEF37, CCT6A, TMEM131L, DMAP1, ROGDI, ZNF487, CCDC183, CRLS1, INTS8, KLLN,
PATL2, NOA1, SELENOO, SETX, TRIM6, CCRL2, BTLA, PRPF8, TTLL9, MBLAC2, LLGL1, ZC3H10, RNF126, PABPC1, GDPD5, H2AZ2, GMNN, AIM2, FANCG, SPATA4, SUCLA2, TNNI3K, MBD5, P3H1, OTUD5,
ERMP1, LAGE3, ZNF554, RGS5, NSUN5, RUNX3, SRGAP3, PPP1R8, ZC3H15, AVPR2, KIFC2, EIF4G1, MANEA, ANKRD52, AIG1, PPEF1, KPNA1, NEBL, ATG16L2, TAPBP, OIP5, KCTD5, MTRF1L, C9orf40, SELENOH,
TOMM5, SCNM1, TMEM179B, ZC3H12A, NIF3L1, KLHDC10, PPP5C, ARHGAP22, ARL6IP6, ARL4A, TOR2A, POLR2A, DNAJC21, ATRIP, VGF, UBE2D1, BRIP1, MRPS14, TBX1, WSB1, LMO2, SENP5, DIP2B, PTP4A2, C5orf15,
ICMT, BLVRA, SMIM13, ZWILCH, THYN1, IL1R1, PRKAB2, AZU1, ATXN1L, SF1, ZNF768, FBXO11, GNA13, HBD, NUP43, NME3, EIF2A, FBXO36, MRPL17, QKI, TSG101, MAPK6, BUB1B, TLCD3B, R3HDM1,
FUNDC2, ST3GAL6, CD72, MICALL2, NDUFB9, NCAPG, WDR89, INPP5E, DPF2, UIMC1, RDH10, DHX35, SDF2L1, FEN1, EDEM3, ZNF227, ZNF205, MTF1, SLC25A19, WDR90, WDR27, GADD45B, SLC2A1, PPP2R5C, NR1D2,
RRP1, NDUFC2-KCTD14, MTCP1, STT3B, HSDL2, STAT1, GDI1, UTP14A, SOCS4, ARL8B, YPEL5, PARP15, UCK2, CENPN, FAHD2A, KRABD5, RNF11, MRPL39, C2orf81, SUGT1, VPS72, MTHFS, GLMN, TASOR2, CLHC1,
SNX19, ZNF511-PRAP1, SDHAF2, ALDH5A1, SMIM26, NUTF2, BST2, SPEN, G0S2, ANKRD34A, EEFSEC, ARID1B, FASN, ATP5MF-PTCD1, ARL16, B3GALT4, RITA1, POLDIP3, EIF4A2, GON4L, TMBIM1, SRBD1, LANCL2, ULK3, TTPAL,
SCAMP4, NEK7, ATRN, DDX25, RRP36, LRRC24, PPP2CA, ATP5ME, TFRC, NDUFB3, KCTD11, IRF8, DDX39A, PIGP, EEF2K, LRRC56, PNPLA7, AKAP8, H3C1, SURF2, NDUFB10, RPL26, SSBP1, MAZ, NUDT7,
RIN3, PIEZO2, MSH4, PANX1, RPRD1B, CAT, UBXN1, LMF2, ZNF619, C11orf24, GCN1, MSC, CAGE1, NOM1, TUFM, NOL11, SETD1A, CD27, ARID1A, PHGDH, STK17B, MAN1A2, H2AC7, PPIP5K2, UBE2F,
NSD3, RILP, ZFP36, REC8, ABCF2, UNC45A, DRG1, MAP2K1, SPA17, LSM5, EEF1AKMT2, NXF1, MLXIP, CDC25C, NUP107, NIT1, GPR132, CEP295, LRP2BP, ATP6V0E1, NOP53, CCDC42, MORN2, CKS1B, GIPR,
GMPS, GPN2, TCIRG1, TFEB, PDCD6, ZPBP2, MICOS10-NBL1, SAMD10, PARK7, NICOL1, BCL2L11, RIOX1, VEGFA, DMTF1, BMS1, E2F3, SAT1, TANK, TLN2, UBE2A, BAHCC1, ZNF34, DNASE1L1, PSD, RAB5C,
ST20, WDR54, DYRK1B, RBM19, SLC25A40, CD74, IGLC2, TBL1XR1, CYRIB, EIF4G3, BORA, TINCR, WAC, PHTF1, ZSCAN25, PLAUR, YAF2, KCNH6, NCOA1, CASKIN2, TAF9, CIAPIN1, PDIK1L, KNTC1, KIAA0513,
STK26, TRAP1, KANSL3, MIS18A, MLST8, UBE2J2, PHF12, KMT2A, ZNHIT2, RAC1, NEMP2, VIRMA, VAV1, RAB12, NR2F6, TRIM24, PPIF, TAS2R14, TBX18, DENND1B, AMN1, ZNF697, PRR3, DIAPH1, NAP1L4,
RANBP2, COPS2, JUNB, ELOF1, DNAJC3, CAPS2, JKAMP, AQR, ECI1, PSMG3, GALNT10, PPM1G, FSAF1, MNT, TGIF1, PELP1, INTS14, CDK11B, YBX1, TRAJ32, TWF1, CALM3, TTC21A, PPIL2, ARHGDIA,
POLE, ACAT1, SCLY, CEACAM21, TIPIN, CDC25B, ANKRD54, TIMM13, CTTN, PTPN22, EIF4A3, PGAP2, MEX3B, PCNP, ODR4, BAP1, TICAM2, URB2, TTC16, BSN, ZNF558, RAN, TRAM1, H2AX, SLC25A22,
TRIM8, LRRC27, PEX12, CADM4, CNIH2, PCYT1A, PGPEP1, SLC2A5, DENND6A, MTCL2, EPOR, GABARAPL2, SLC71A1, TSTD2, ZCCHC2, COG8, CAAP1, NECAB3, FMO5, MRPL12, TOP6BL, SLC33A1, ZZEF1, DDR2, SRP14,
FANCI, ATP6V1A, SAV1, GMCL1, ZNF827, MED14, DOT1L, ZNF513, RPL19, MRPL28, MISFA, TTI2, HNRNPUL2-BSCL2, IREB2, LAX1, TNRC6C, SKIDA1, KPNA4, LRRC8A, TP63, THBS4, POT1, NELFE, C19orf38, POLR2L,
YLPM1, MGAT4B, TMEM138, SDHAF4, XPO5, C6orf120, UBXN11, UBL4A, MTF2, ST6GAL1, TOLLIP, ATF7IP, USF2, DHPS, CHD9, CATSPERG, TLE2, DDX3X, YIPF3, DLEU1, ANXA11, SERP1, FAXDC2, EIF4EBP1, TOB2,
RAI1, ADAR, ZNF620, POLR1C, ATP5MF, FITM2, SNRPB, CENPC, CD2BP2, COX8A, MTG1, POP5, GDF15, RAD54B, NECAP2, RPP40, PHPT1, YTHDC1, RBBP4, DLST, DYRK3, IGLV4-69, TMEM116, NUDT17, UBE2S,
NMNAT1, RDH13, GFUS, NAGK, PEX1, PDCD11, SPOCD1, FZD3, PCID2, TRIM6-TRIM34, RAP2B, MTA2, TPRA1, TRMT61B, KLHL18, PLEKHA3, RAB34, ALDH16A1, SH3GL1, RINT1, CCDC138, TRIM7, FKBP10, MLLT10, CSF3,
MFAP3, HFM1, BLNK, TM4SF19, SSC5D, THAP4, SATB2, CCDC116, PDIA6, ZDHHC4, PKM, ABCB10, CD55, PDE3B, MLXIPL, RPL24, TMCO4, SRSF4, CCDC107, TMA7, FDFT1, PRPF6, MCM6, AMD1, NAXE,
BTF3, OGT, ORC5, CFLAR, DCAF17, MAN2A1, SNX13, CNNM3, ARL14EP, KATNA1, TOR1A, ATP5F1D, ABCD1, PIP4P2, RASGRP2, TRAM2, ARID3B, SPTY2D1, TCEANC2, CNP, RPS3, TMEM242, MBD3L1, DNAJC8, MRPL3,
TSPAN4, NEDD8-MDP1, INVS, INO80C, IGF1, INTS6, JSRP1, UGCG, EIF4ENIF1, AKAP3, RPS5, PSMD5, LIMD2, SEC63, HIVEP1, CREM, CREB1, PRRT1, WASHC2C, PPP2R1B, TXNDC12, SFT2D3, IPO7, PIK3CA, MKKS,
CARS2, ACAD8, EHD2, SDR39U1, CDC37, RPL36A-HNRNPH2, MEAF6, H2AC6, NCOR1, THOC6, DNAI4, ZNF101, UNC13D, ATL1, UCKL1, PUS3, TMEM60, GPR15, NRARP, RBM15, PANK3, ART5, FBXO42, ANGPTL6, POLG2,
PLVAP, SLC66A2, KCNK5, GNB1, AP2A1, ZNF106, TRIM13, ZNF57, ZSWIM6, KDM5B, ALG10B, TESPA1, GATAD2B, NUP155, TBL3, RELCH, ADPRS, ADAT2, RING1, PPFIA4, KLHL5, KIAA1958, SPCS2, IL9R, MOGS,
APC2, FAM117B, BCL7C, MEF2B, SRSF6, TADA1, GPKOW, PPP1R35, FAM174B, OTULIN, ZNF174, MTHFD1L, AKR1B15, FAM89B, P2RY8, PYGO2, SART1, ITGA4, HS1BP3, DRAM2, RPS27A, DOLK, ZCCHC10, PCSK4, ACTN4,
HEBP2, DDX46, UBQLN4, RAB4A, ATP11A, DIXDC1, IPPK, TENT4A, MIB2, IRF9, MRPL18, HLA-DMB, NOTCH1, ACSL3, RBFOX2, SLAIN1, ASPSCR1, PIGK, NSUN4, IRS2, HSPA1L, ILF3, HNRNPU
